abnormal hippocampus CA2 region morphology
Mus musculus, Mouse Genome Informatics, Mammalian Phenotype annotations of single-gene genotypes

any structural anomaly of the smallest cytoarchitectural subregion of the Ammon's horn region of the hippocampal formation, located between CA3 and CA1, comprised of pyramidal neurons receiving both Schaffer collateral and mossy fiber input

Identifier: MP:0008265
Synonyms: abnormal CA2 field morphology; abnormal CA2 field of Ammon's horn; abnormal Cornu Ammonis 2; abnormal field CA2 of hippocampus; abnormal region II of hippocampus proper
Parent terms: is a abnormal Ammon gyrus morphology; is a abnormal hippocampus region morphology

Genes whose perturbation gives this phenotype (6):
- Agtr2 (angiotensin II receptor, type 2): Agtr2<tm1Tin>/Y PMID:11384784
- Dab1 (disabled 1): Dab1<tm2Cpr>/Dab1<tm2Cpr> PMID:10959835
- Man2b1 (mannosidase 2, alpha B1): Man2b1<tm1Psa>/Man2b1<tm1Psa> PMID:16014715
- Mecp2 (methyl CpG binding protein 2): Mecp2<tm1.1Jae>/Y PMID:11242118; Mecp2<tm1.1Jae>/Y PMID:16446138
- Reln (reelin): Reln<rl>/Reln<rl> PMID:4644329
- Sox11 (SRY (sex determining region Y)-box 11): Sox11<tm1.2Llei>/Sox11<tm1.2Llei> PMID:23483698
